autosomal dominant progressive external ophthalmoplegia with mitochondrial DNA deletions 5
Danio rerio, Alliance of Genome Resources disease annotations

A chronic progressive external ophthalmoplegia that has material basis in heterozygous mutation in the RRM2B gene on chromosome 8q22.3.

Identifier: DOID:0111518
Synonyms: autosomal dominant progressive external ophthalmoplegia 5; PEOA5
Parent terms: is a autosomal dominant disease; is a chronic progressive external ophthalmoplegia
Evidence codes: IEA electronic annotation

Associated genes (2):
- twnk (twinkle mtDNA helicase): implicated via orthology, IEA based on mtDNA-helicase (Dme)
- rrm2b (ribonucleotide reductase M2 b): implicated via orthology, IEA based on RRM2B (Hsa)
